Organism: Homo sapiens
Source: MSigDB 2026.2.Hs, Human Phenotype Ontology

Members (13):
- DGKE (diacylglycerol kinase epsilon)
- AVIL (advillin)
- SLC41A1 (solute carrier family 41 member 1)
- DAAM2 (dishevelled associated activator of morphogenesis 2)
- APOA4 (apolipoprotein A4)
- KIRREL1 (kirre like nephrin family adhesion molecule 1)
- PLD4 (phospholipase D family member 4)
- ZAP70 (zeta chain of T cell receptor associated protein kinase 70)
- NOS1AP (nitric oxide synthase 1 adaptor protein)
- SGPL1 (sphingosine-1-phosphate lyase 1)
- YRDC (yrdC N6-threonylcarbamoyltransferase domain containing)
- LAMB2 (laminin subunit beta 2)
- EMP2 (epithelial membrane protein 2)

Gene set: HP_ABNORMAL_BOWMAN_CAPSULE_MORPHOLOGY
Abnormal Bowman capsule morphology. A structural anomaly of the double-walled capsule (Bowman capsule) that opens into a renal tubule. []
Exact source: HP:0031264
